HSD11B2
Homo sapiens, Harmonizome dataset Pathway Commons Protein-Protein Interactions

hydroxysteroid (11-beta) dehydrogenase 2. There are at least two isozymes of the corticosteroid 11-beta-dehydrogenase, a microsomal enzyme complex responsible for the interconversion of cortisol and cortisone. The type I isozyme has both 11-beta-dehydrogenase (cortisol to cortisone) and 11-oxoreductase (cortisone to cortisol) activities. The type II isozyme, encoded by this gene, has only 11-beta-dehydrogenase activity. In aldosterone-selective epithelial tissues such as the kidney, the type II isozyme catalyzes the glucocorticoid cortisol to the inactive metabolite cortisone, thus preventing illicit activation of the mineralocorticoid receptor. In tissues that do not express the mineralocorticoid receptor, such as the placenta and testis, it protects cells from the growth-inhibiting and/or pro-apoptotic effects of cortisol, particularly during embryonic development. Mutations in this gene cause the syndrome of apparent mineralocorticoid excess and hypertension. [provided by RefSeq, Feb 2010] (NCBI Entrez Gene Database, 3291)

Link: http://www.ncbi.nlm.nih.gov/gene/3291
Set type: interacting protein
Association: protein-protein associations from low-throughput or high-throughput protein-protein interaction data
Measurement: association by data aggregation

Genes (4):
CTBP1, HDAC1, KAT2A, KAT2B
